Phenotype: Shoulder contracture
Species: Homo sapiens
Database: Human Phenotype Ontology gene annotations
Description: Lack of full passive range of motion (restrictions in flexion, extension, or other movements) of the shoulder joint resulting from structural changes of non-bony tissues, such as muscles, tendons, ligaments, joint capsules and/or skin.
Identifier: HP:0034665
Parent terms: is a Abnormal shoulder morphology; is a Upper-limb joint contracture
Child terms with annotated genes: Shoulder flexion contracture (9)

Genes with this phenotype in their diseases (6):
- ALPK3 (alpha kinase 3): cardiomyopathy, familial hypertrophic 27 (OMIM:618052, 2/18)
- COL6A2 (collagen type VI alpha 2 chain): Ullrich congenital muscular dystrophy 1B (OMIM:620727, 1/1)
- PPFIA3 (PPFI scaffold protein A3): PPFIA3-related neurodevelopmental disorder (OMIM:621122, 1/3)
- GNPTG (N-acetylglucosamine-1-phosphate transferase subunit gamma): GNPTG-mucolipidosis (OMIM:252605, 3/3)
- FILIP1 (filamin A interacting protein 1): neuromuscular disorder, congenital, with dysmorphic facies (OMIM:620775, 3/5)
- GTPBP2 (GTP binding protein 2): Jaberi-Elahi syndrome (OMIM:617988, 1/1)

Genes in whose patients this phenotype was looked for and not seen (1):
- DST (dystonin): lethal congenital contracture syndrome 12 (OMIM:621511, 0/1)

Further genes annotated to more specific terms (9):
COL12A1, HSPG2, JAG2, KY, MYH3, MYL11, RNU4ATAC, SCN4A, TNNT1
